GO0017069 snrna binding
Mus musculus, miEAA, miRWalk GO mature

microRNAs (2):
- mmu-miR-541-5p
- mmu-miR-1a-3p
